Organism: Mus musculus
Source: Gene Ontology annotations
Aspect: molecular function
Further genes annotated only to more specific terms: 591
Evidence codes: IDA direct assay; IEA electronic annotation; IMP mutant phenotype; ISO sequence orthology

Genes annotated directly (6):
- Trpv1 (transient receptor potential cation channel, subfamily V, member 1): enables, ISO
- Pkd2l1 (polycystic kidney disease 2-like 1): contributes to, IDA PMID:16891422
- Romo1 (reactive oxygen species modulator 1): enables, IEA; ISO
- Pkd1l3 (polycystic kidney disease 1 like 3): contributes to, IDA PMID:16891422
- Slc29a4 (solute carrier family 29 (nucleoside transporters), member 4): enables, IMP (has target start location external side of plasma membrane; has target end location cytoplasmic side of plasma membrane; has input N-methyl-4-phenylpyridinium; occurs in choroid plexus) PMID:23255610
- Trpm1 (transient receptor potential cation channel, subfamily M, member 1): enables, IEA; ISO

Genes annotated directly: enables, IEA (16):
- Mcoln1 (mucolipin 1)
- Mcoln2 (mucolipin 2)
- Mcoln3 (mucolipin 3)
- Slc30a1 (solute carrier family 30 (zinc transporter), member 1)
- Slc30a10 (solute carrier family 30, member 10)
- Slc30a2 (solute carrier family 30 (zinc transporter), member 2)
- Slc30a3 (solute carrier family 30 (zinc transporter), member 3)
- Slc30a4 (solute carrier family 30 (zinc transporter), member 4)
- Slc30a5 (solute carrier family 30 (zinc transporter), member 5)
- Slc30a6 (solute carrier family 30 (zinc transporter), member 6)
- Slc30a7 (solute carrier family 30 (zinc transporter), member 7)
- Slc30a8 (solute carrier family 30 (zinc transporter), member 8)
- Slc30a9 (solute carrier family 30 (zinc transporter), member 9)
- Slc41a1 (solute carrier family 41, member 1)
- Slc41a2 (solute carrier family 41, member 2)
- Slc41a3 (solute carrier family 41, member 3)

GO term: monoatomic cation transmembrane transporter activity
Enables the transfer of cation from one side of a membrane to the other.
Identifier: GO:0008324
Synonyms: transmembrane cation transporter activity
Parent terms: is a monoatomic ion transmembrane transporter activity
Child terms with annotated genes: monoatomic cation channel activity (324); proton transmembrane transporter activity (152); solute:monoatomic cation symporter activity (123); ATPase-coupled monoatomic cation transmembrane transporter activity (58); monoatomic cation efflux transmembrane transporter activity (2); metal ion transmembrane transporter activity (445); amino acid:monoatomic cation antiporter activity (5)
